Set: GOBP_NEGATIVE_REGULATION_OF_TUMOR_NECROSIS_FACTOR_SUPERFAMILY_CYTOKINE_PRODUCTION
Species: Mus musculus
Database: MSigDB 2026.2.Mm, GO biological process
Description: negative regulation of tumor necrosis factor superfamily cytokine production
Exact source: GO:1903556

Members (74):
- Gstp2 (glutathione S-transferase, pi 2)
- Ptger4 (prostaglandin E receptor 4 (subtype EP4))
- Nr1h4 (nuclear receptor subfamily 1, group H, member 4)
- Arg2 (arginase type II)
- Cx3cl1 (C-X3-C motif chemokine ligand 1)
- Trem2 (triggering receptor expressed on myeloid cells 2)
- Thbs1 (thrombospondin 1)
- Gstp1 (glutathione S-transferase, pi 1)
- Syt11 (synaptotagmin XI)
- Cactin (cactin, spliceosome C complex subunit)
- Ilrun (inflammation and lipid regulator with UBA-like and NBR1-like domains)
- Twist1 (twist basic helix-loop-helix transcription factor 1)
- Foxp3 (forkhead box P3)
- Elf4 (E74 like ETS transcription factor 4)
- Flt3 (FMS-like tyrosine kinase 3)
- Igf1 (insulin-like growth factor 1)
- Mc1r (melanocortin 1 receptor)
- Slamf1 (signaling lymphocytic activation molecule family member 1)
- Bcl3 (B cell leukemia/lymphoma 3)
- Sirt1 (sirtuin 1)
- Gas6 (growth arrest specific 6)
- Dicer1 (dicer 1, ribonuclease type III)
- Tlr4 (toll-like receptor 4)
- Clec4a3 (C-type lectin domain family 4, member a3)
- Ptpn22 (protein tyrosine phosphatase, non-receptor type 22 (lymphoid))
- Ghrl (ghrelin)
- Tnfaip3 (tumor necrosis factor, alpha-induced protein 3)
- Bpi (bactericidal permeablility increasing protein)
- Twist2 (twist basic helix-loop-helix transcription factor 2)
- Gpr18 (G protein-coupled receptor 18)
- Siglech (sialic acid binding Ig-like lectin H)
- Cd274 (CD274 antigen)
- Lbp (lipopolysaccharide binding protein)
- Rad21 (RAD21 cohesin complex component)
- Chrna7 (cholinergic receptor, nicotinic, alpha polypeptide 7)
- Tspo (translocator protein)
- Gstp3 (glutathione S-transferase pi 3)
- Clec4a2 (C-type lectin domain family 4, member a2)
- Ptger2 (prostaglandin E receptor 2 (subtype EP2))
- Zc3h12a (zinc finger CCCH type containing 12A)
- C5ar2 (complement component 5a receptor 2)
- Sirpa (signal-regulatory protein alpha)
- Ptpn6 (protein tyrosine phosphatase, non-receptor type 6)
- Il4 (interleukin 4)
- Pomc (pro-opiomelanocortin-alpha)
- Axl (AXL receptor tyrosine kinase)
- Acp5 (acid phosphatase 5, tartrate resistant)
- Il27ra (interleukin 27 receptor, alpha)
- Gpnmb (glycoprotein (transmembrane) nmb)
- Clec4a4 (C-type lectin domain family 4, member a4)
- Tlr6 (toll-like receptor 6)
- Nod2 (nucleotide-binding oligomerization domain containing 2)
- Ghsr (growth hormone secretagogue receptor)
- Gdnf (glial cell line derived neurotrophic factor)
- Rara (retinoic acid receptor, alpha)
- Hsf1 (heat shock factor 1)
- Vsir (V-set immunoregulatory receptor)
- Nfkbil1 (nuclear factor of kappa light polypeptide gene enhancer in B cells inhibitor like 1)
- Hdac3 (histone deacetylase 3)
- Akap8 (A kinase anchor protein 8)
- Selenos (selenoprotein S)
- Clec4a1 (C-type lectin domain family 4, member a1)
- Cidea (cell death-inducing DNA fragmentation factor, alpha subunit-like effector A)
- Ltf (lactotransferrin)
- Cd24a (CD24a antigen)
- Errfi1 (ERBB receptor feedback inhibitor 1)
- Trim30a (tripartite motif-containing 30A)
- Arrb2 (arrestin, beta 2)
- Adipoq (adiponectin, C1Q and collagen domain containing)
- Fxr1 (FMR1 autosomal homolog 1)
- Il10 (interleukin 10)
- Havcr2 (hepatitis A virus cellular receptor 2)
- Irak3 (interleukin-1 receptor-associated kinase 3)
- Nlrc3 (NLR family, CARD domain containing 3)
